Gene list: regulation of cholesterol biosynthetic process
Species: Homo sapiens
Database: Harmonizome dataset GO Biological Process Annotations 2023
Description: Any process that modulates the frequency, rate or extent of the chemical reactions and pathways resulting in the formation of cholesterol. (Gene Ontology, GO_0045540)
Link: http://amigo.geneontology.org/amigo/term/GO_0045540
Set type: biological process
Association: gene-biological process associations from curated gene annotations
Measurement: association by literature curation

Genes (16):
- PRKAA1 (protein kinase AMP-activated catalytic subunit alpha 1)
- SOD1 (superoxide dismutase 1)
- ABCG1 (ATP binding cassette subfamily G member 1)
- SREBF2 (sterol regulatory element binding transcription factor 2)
- ERLIN2 (ER lipid raft associated 2)
- SREBF1 (sterol regulatory element binding transcription factor 1)
- MBTPS1 (membrane bound transcription factor peptidase, site 1)
- MBTPS2 (membrane bound transcription factor peptidase, site 2)
- LPCAT3 (lysophosphatidylcholine acyltransferase 3)
- FGF1 (fibroblast growth factor 1)
- AQP8 (aquaporin 8)
- ERLIN1 (ER lipid raft associated 1)
- ABCA2 (ATP binding cassette subfamily A member 2)
- SEC14L2 (SEC14 like lipid binding 2)
- APOE (apolipoprotein E)
- SH2D2A (SH2 domain containing 2A)
